# DNMT3B (DNA methyltransferase 3 beta) (part 3 of 3)

Organism: Homo sapiens
Source: TFLink, small- and large-scale evidence

Targets, continued:
RBM45 RBM47 RBM48 RBM4B RBM5 RBM6 RBM7 RBM8A RBMS1 RBMX RBMXL1 RBMXL2 RBPMS RBSN RBX1 RC3H1 RC3H2 RCAN1 RCBTB1 RCC1 RCC1L RCC2 RCCD1 RCL1 RCN1
RCN2 RCOR2 RCSD1 RDH10 RDH11 RDH14 RDH5 REC8 RECQL RECQL4 RECQL5 REEP2 REEP3 REEP4 REEP6 RELA RELB RELL1 RELT REPIN1 REPS1 RER1 RERE RESF1 RESP18
RETREG2 RETSAT REV1 REV3L REX1BD REXO1 REXO2 REXO4 REXO5 RFC1 RFC2 RFC3 RFC5 RFESD RFFL RFK RFLNA RFPL2 RFPL3 RFT1 RFWD3 RFX1 RFX2 RFXANK RFXAP
RGCC RGL1 RGL2 RGL3 RGL4 RGMA RGMB RGPD3 RGS12 RGS2 RGS20 RGS3 RGS5 RGS6 RGS9BP RHBDD1 RHBDD2 RHBDD3 RHBDF1 RHBDF2 RHBDL3 RHEB RHOA RHOB RHOBTB2
RHOC RHOF RHOG RHOT1 RHOT2 RHPN1 RHPN2 RIBC1 RIC1 RIC3 RIC8A RIC8B RICTOR RIF1 RILP RILPL2 RIMOC1 RIN1 RIN2 RING1 RINT1 RIOK1 RIOK2 RIOK3 RIOX1
RIPK1 RIPK2 RIPK4 RIPOR1 RIPOR3 RIT1 RITA1 RLF RMC1 RMDN1 RMI1 RMND1 RMND5B RMP64 RNASE4 RNASE8 RNASEH1 RNASEH2A RNASEK-C17orf49 RND1 RND2 RND3 RNF10 RNF103 RNF11
RNF111 RNF113A RNF114 RNF115 RNF122 RNF123 RNF126 RNF13 RNF130 RNF138 RNF139 RNF14 RNF141 RNF144B RNF145 RNF149 RNF151 RNF166 RNF167 RNF168 RNF170 RNF181 RNF185 RNF187 RNF19A
RNF19B RNF207 RNF208 RNF213 RNF214 RNF215 RNF216 RNF217 RNF220 RNF223 RNF227 RNF24 RNF26 RNF31 RNF32 RNF34 RNF38 RNF4 RNF40 RNF41 RNF43 RNF44 RNF5 RNF6 RNF8
RNFT1 RNH1 RNMT RNPEPL1 RNPS1 RO60 ROBO3 ROBO4 ROGDI ROM1 ROMO1 RPA2 RPAIN RPAP1 RPAP2 RPAP3 RPE RPF1 RPF2 RPGRIP1L RPH3AL RPIA RPL10 RPL10A RPL11
RPL12 RPL13 RPL13A RPL14 RPL15 RPL17 RPL17-C18orf32 RPL18 RPL18A RPL19 RPL21 RPL22L1 RPL23 RPL23A RPL24 RPL26 RPL26L1 RPL27 RPL27A RPL28 RPL29 RPL3 RPL30 RPL31 RPL32
RPL34 RPL35 RPL35A RPL36 RPL36A RPL36A-HNRNPH2 RPL36AL RPL37 RPL37A RPL38 RPL39 RPL3L RPL4 RPL41 RPL5 RPL6 RPL7 RPL7A RPL7L1 RPL8 RPL9 RPLP0 RPLP1 RPLP2 RPN1
RPP14 RPP21 RPP25L RPP30 RPP38 RPP40 RPRD1B RPRM RPS10 RPS10-NUDT3 RPS11 RPS12 RPS13 RPS14 RPS15 RPS15A RPS16 RPS17 RPS18 RPS19 RPS19BP1 RPS2 RPS20 RPS21 RPS23
RPS24 RPS25 RPS26 RPS27 RPS27A RPS27L RPS28 RPS3 RPS3A RPS4X RPS5 RPS6 RPS6KA1 RPS6KA4 RPS6KB1 RPS6KB2 RPS6KC1 RPS6KL1 RPS7 RPS8 RPS9 RPSA RPTOR RPUSD2 RPUSD3
RPUSD4 RRAGA RRAS RRAS2 RRBP1 RREB1 RRM1 RRM2 RRM2B RRN3 RRP1 RRP12 RRP15 RRP1B RRP36 RRP7A RRP8 RRP9 RRS1 RSAD1 RSBN1 RSBN1L RSF1 RSKR RSL1D1
RSPH3 RSPH6A RSPRY1 RSRC2 RSRP1 RSU1 RTCA RTEL1 RTEL1-TNFRSF6B RTF1 RTF2 RTKN RTL10 RTN3 RTN4 RTN4IP1 RTN4R RTP1 RTP4 RTP5 RTTN RUBCN RUFY1 RUNDC1 RUNX1
RUNX3 RUSC1 RUSC2 RUSF1 RUVBL1 RUVBL2 RWDD1 RWDD3 RWDD4 RXFP3 RXFP4 RXRA RYK RYR1 S100A10 S100A11 S100A14 S100A16 S100A2 S100P S100PBP S1PR4 SACK1A SACK1D SACK1E
SACK1G SACK1H SACM1L SAE1 SAFB SAFB2 SAG SALL1 SALL3 SAMD10 SAMD13 SAMD3 SAMD4A SAMD4B SAMM50 SAP25 SAP30 SAP30BP SAP30L SAR1A SARAF SARDH SARNP SARS1 SARS2
SART1 SART3 SASS6 SAT1 SATB2 SAV1 SAXO1 SAYSD1 SBDS SBF1 SBK2 SBNO1 SBNO2 SCAF1 SCAF11 SCAF8 SCAI SCAMP1 SCAMP2 SCAMP3 SCAMP4 SCAMP5 SCAND1 SCAP SCAPER
SCARB1 SCARB2 SCARF2 SCEL SCFD1 SCFD2 SCG5 SCGN SCLT1 SCLY SCMH1 SCN1A SCN4A SCN8A SCN9A SCNM1 SCNN1A SCNN1D SCNN1G SCO1 SCO2 SCPEP1 SCRIB SCRN2 SCRN3
SCRT1 SCX SCYL1 SDAD1 SDC1 SDC3 SDC4 SDCBP2 SDCCAG8 SDE2 SDF2 SDF4 SDHA SDHAF1 SDHAF2 SDHAF4 SDHB SDHD SDK1 SDK2 SDR39U1 SEC11A SEC13 SEC14L1 SEC14L2
SEC14L5 SEC16A SEC22B SEC22C SEC23A SEC23B SEC23IP SEC24A SEC24B SEC24C SEC31A SEC31B SEC61A1 SEC61B SEC62 SEC63 SECISBP2 SECISBP2L SECTM1 SEH1L SEL1L SELENBP1 SELENOH SELENOK SELENON
SELENOO SELENOP SELENOS SELENOT SELENOV SELENOW SELPLG SEM1 SEMA3F SEMA4A SEMA4B SEMA4C SEMA4D SEMA4F SEMA4G SEMA6A SEMA6B SEMA6C SEMA7A SENP2 SENP3 SENP5 SENP7 SEPSECS SEPTIN10
SEPTIN11 SEPTIN2 SEPTIN5 SEPTIN7 SEPTIN8 SEPTIN9 SERAC1 SERBP1 SERF2 SERGEF SERINC1 SERINC5 SERP1 SERPINA11 SERPINA3 SERPINB2 SERPINB5 SERPINB8 SERPINB9 SERPINE1 SERPINE2 SERPINF1 SERPINH1 SERTAD1 SERTAD3
SESN1 SESN2 SETBP1 SETD1A SETD1B SETD2 SETD3 SETD4 SETD5 SETD6 SETD9 SETDB1 SETDB2 SETX SEZ6 SEZ6L2 SF1 SF3A1 SF3A2 SF3B1 SF3B2 SF3B3 SF3B4 SF3B5 SF3B6
SFI1 SFN SFPQ SFRP2 SFRP4 SFRP5 SFSWAP SFT2D1 SFT2D2 SFT2D3 SFTPB SFXN3 SFXN4 SFXN5 SGCA SGF29 SGK1 SGK2 SGK3 SGMS2 SGO2 SGPP1 SGSH SGSM2 SGSM3
SGTA SH2B1 SH2B3 SH2D3A SH2D5 SH2D6 SH3BGR SH3BGRL2 SH3BP1 SH3BP2 SH3BP5L SH3D19 SH3GL1 SH3GLB2 SH3KBP1 SH3PXD2B SH3RF3 SH3TC1 SH3YL1 SHANK1 SHANK2 SHARPIN SHC1 SHC2 SHCBP1L
SHFL SHISA5 SHISAL1 SHKBP1 SHLD1 SHLD2 SHLD3 SHMT1 SHMT2 SHOC2 SHPK SHPRH SHROOM1 SIAH2 SIDT2 SIGIRR SIK2 SIK3 SIKE1 SIL1 SIN3A SIN3B SINHCAF SIPA1 SIPA1L1
SIPA1L2 SIPA1L3 SIRAL1 SIRAL2 SIRT1 SIRT3 SIRT5 SIRT6 SIRT7 SIVA1 SIX1 SIX4 SIX5 SKA1 SKA3 SKAP2 SKI SKIC2 SKIC3 SKIC8 SKIDA1 SKIL SKP1 SKP2 SLAIN2
SLBP SLC11A2 SLC12A4 SLC12A7 SLC12A8 SLC12A9 SLC13A5 SLC14A2 SLC15A4 SLC16A1 SLC16A14 SLC16A3 SLC16A6 SLC17A5 SLC17A7 SLC17A9 SLC18B1 SLC19A1 SLC19A2 SLC1A3 SLC1A5 SLC1A6 SLC20A1 SLC20A2 SLC22A11
SLC22A2 SLC22A23 SLC22A31 SLC22A4 SLC22A5 SLC24A1 SLC25A10 SLC25A12 SLC25A13 SLC25A15 SLC25A16 SLC25A17 SLC25A19 SLC25A21 SLC25A22 SLC25A23 SLC25A24 SLC25A25 SLC25A26 SLC25A28 SLC25A29 SLC25A3 SLC25A30 SLC25A31 SLC25A32
SLC25A33 SLC25A34 SLC25A36 SLC25A38 SLC25A39 SLC25A4 SLC25A40 SLC25A44 SLC25A45 SLC25A47 SLC25A5 SLC25A51 SLC25A6 SLC26A1 SLC26A11 SLC26A2 SLC26A6 SLC27A1 SLC27A2 SLC27A4 SLC27A5 SLC29A1 SLC29A3 SLC29A4 SLC2A1
SLC2A11 SLC2A13 SLC2A14 SLC2A4 SLC2A4RG SLC2A5 SLC2A8 SLC30A3 SLC30A5 SLC30A6 SLC33A1 SLC33A2 SLC34A1 SLC34A3 SLC35A2 SLC35A3 SLC35A4 SLC35B3 SLC35B4 SLC35D1 SLC35D2 SLC35E1 SLC35E2A SLC35E2B SLC35E3
SLC35F2 SLC35F5 SLC35F6 SLC35H1 SLC36A4 SLC37A1 SLC37A3 SLC38A1 SLC38A10 SLC38A12 SLC38A2 SLC38A6 SLC38A7 SLC38A8 SLC38A9 SLC39A1 SLC39A10 SLC39A13 SLC39A14 SLC39A3 SLC39A4 SLC39A6 SLC39A7 SLC39A9 SLC3A2
SLC43A2 SLC44A1 SLC44A2 SLC44A4 SLC45A3 SLC45A4 SLC46A1 SLC47A1 SLC47A2 SLC49A3 SLC49A4 SLC4A11 SLC4A2 SLC4A3 SLC4A7 SLC5A3 SLC5A6 SLC60A2 SLC66A1 SLC66A2 SLC66A3 SLC67A1 SLC67A1-AS SLC67A2 SLC68A1
SLC6A12 SLC6A19 SLC6A6 SLC6A8 SLC6A9 SLC71A1 SLC71A2 SLC75A1 SLC7A1 SLC7A10 SLC7A11 SLC7A5 SLC7A6 SLC7A6OS SLC7A7 SLC8A2 SLC8B1 SLC9A1 SLC9A3 SLC9A5 SLC9A8 SLC9D1 SLCO4A1 SLCO5A1 SLF2
SLFN5 SLIRP SLITRK5 SLK SLPI SLTM SLX4IP SLX9 SMAD2 SMAD5 SMAGP SMAP1 SMARCA1 SMARCA4 SMARCAD1 SMARCAL1 SMARCB1 SMARCC1 SMARCC2 SMARCD1 SMARCD2 SMARCD3 SMARCE1 SMC1A SMC3
SMC5 SMCHD1 SMCO4 SMCR8 SMDT1 SMG1 SMG5 SMG6 SMG7 SMG8 SMG9 SMIM12 SMIM13 SMIM14 SMIM15 SMIM20 SMIM26 SMIM30 SMIM5 SMIM7 SMIM8 SMLR1 SMO SMOX SMPD1
SMPD2 SMPD3 SMPD4 SMTN SMU1 SMURF2 SMYD3 SMYD5 SNAI1 SNAI3 SNAP23 SNAP47 SNAPC3 SNAPC4 SNAPC5 SNAPIN SNCG SND1 SNED1 SNF8 SNN SNORC SNRK SNRNP200 SNRNP27
SNRNP40 SNRNP48 SNRNP70 SNRPA SNRPA1 SNRPB SNRPB2 SNRPC SNRPD1 SNRPD2 SNRPD3 SNRPE SNRPF SNRPG SNTB1 SNTB2 SNUPN SNURF SNW1 SNX1 SNX10 SNX11 SNX13 SNX14 SNX15
SNX17 SNX18 SNX21 SNX25 SNX27 SNX29 SNX3 SNX30 SNX33 SNX4 SNX5 SNX6 SNX8 SOCS1 SOCS3 SOCS7 SOD1 SOD2 SON SORBS1 SORBS3 SORD SORL1 SORT1 SOS1
SOS2 SOST SOWAHC SOX12 SOX13 SOX18 SOX6 SOX7 SOX9 SP2 SP3 SP5 SP9 SPA17 SPACA6 SPACDR SPAG1 SPAG16 SPAG4 SPAG5 SPAG7 SPAG9 SPANXB1 SPARC SPAST
SPATA1 SPATA13 SPATA2 SPATA20 SPATA22 SPATA2L SPATA33 SPATS2 SPATS2L SPC24 SPCS1 SPCS2 SPCS3 SPDEF SPDYA SPECC1 SPECC1L SPEF1 SPEF2 SPEG SPEN SPESP1 SPG11 SPG21 SPG7
SPHK1 SPHK2 SPIDR SPIN1 SPINDOC SPINT1 SPINT2 SPIRE1 SPIRE2 SPMIP1 SPMIP8 SPMIP9 SPNS1 SPO11 SPOCK2 SPON2 SPOP SPOPL SPOUT1 SPPL2A SPPL2B SPPL3 SPR SPRED1 SPRED2
SPRED3 SPRR1B SPRTN SPRY1 SPRY2 SPRYD3 SPRYD4 SPSB1 SPSB2 SPSB3 SPSB4 SPTAN1 SPTB SPTBN1 SPTBN2 SPTBN5 SPTLC1 SPTLC2 SPTY2D1 SQLE SQSTM1 SRA1 SRARP SRC SRCAP
SRCIN1 SRD5A1 SRD5A3 SREBF1 SREBF2 SREK1 SREK1IP1 SRFBP1 SRGAP1 SRGAP3 SRM SRMS SRP14 SRP19 SRP54 SRP68 SRP9 SRPK1 SRPK3 SRPRA SRR SRRD SRRM1 SRRM2 SRRM3
SRRM5 SRRT SRSF1 SRSF10 SRSF11 SRSF2 SRSF3 SRSF4 SRSF5 SRSF6 SRSF7 SRSF9 SRXN1 SS18L1 SSB SSBP1 SSBP3 SSBP4 SSH1 SSH2 SSH3 SSNA1 SSPOP SSR4 SSRP1
SSTR5 SSU72 ST13 ST14 ST20 ST3GAL1 ST3GAL2 ST3GAL3 ST3GAL4 ST6GALNAC4 ST6GALNAC6 ST7L STAB1 STAG1 STAM STAM2 STAMBP STARD10 STARD13 STARD3 STARD3NL STARD7 STARD9 STAT1 STAT2
STAT3 STAT5B STAT6 STAU1 STC2 STEAP1 STEAP3 STEAP4 STIL STIM2 STIMATE STIMATE-MUSTN1 STIP1 STK10 STK11IP STK16 STK17A STK17B STK25 STK3 STK4 STK40 STKLD1 STMN1 STMN3
STMP1 STN1 STOM STOML2 STON2 STOX1 STPG1 STPG2 STPG3 STRA6 STRADA STRAP STRBP STRIP1 STRIP2 STRN STRN3 STRN4 STT3B STUB1 STUM STX10 STX12 STX16 STX16-NPEPL1
STX18 STX1A STX2 STX3 STX4 STX5 STX8 STXBP2 STXBP3 STXBP4 STXBP5 STXBP6 STYX STYXL1 SUB1 SUCLA2 SUCLG2 SUCO SUDS3 SUFU SUGCT SUGP2 SUGT1 SULF1 SULF2
SULT1A1 SULT2B1 SULT6B1 SUMF1 SUMF2 SUMO1 SUMO2 SUN1 SUN2 SUN5 SUOX SUPT16H SUPT3H SUPT4H1 SUPT5H SUPT6H SUPT7L SUPV3L1 SURF1 SURF4 SURF6 SUSD1 SUSD3 SUV39H1 SVOP
SWAP70 SWSAP1 SWT1 SYAP1 SYCE2 SYCP2 SYDE1 SYDE2 SYK SYMPK SYN1 SYN3 SYNCRIP SYNDIG1L SYNE2 SYNE3 SYNGAP1 SYNGR2 SYNGR4 SYNJ1 SYNJ2 SYNJ2BP SYNJ2BP-COX16 SYNRG SYPL1
SYS1 SYS1-DBNDD2 SYT12 SYT14 SYT16 SYT17 SYT3 SYT7 SYT8 SYTL1 SYVN1 SZRD1 SZT2 TAB1 TAB2 TACC2 TACC3 TACO1 TACR2 TADA1 TADA2B TADA3 TAF10 TAF11 TAF12
TAF13 TAF15 TAF1A TAF1B TAF1C TAF1D TAF2 TAF3 TAF4 TAF5 TAF5L TAF6 TAF6L TAF7 TAF8 TAF9 TAFA2 TAFA5 TAFAZZIN TAGLN TAGLN2 TALDO1 TANGO2 TANGO6 TANK
TAOK1 TAOK2 TAOK3 TAP1 TAP2 TAPBPL TARDBP TARS1 TARS2 TARS3 TAS1R1 TAS1R3 TASOR TASOR2 TATDN1 TATDN3 TAX1BP1 TAX1BP3 TBC1D1 TBC1D10A TBC1D10B TBC1D12 TBC1D13 TBC1D14 TBC1D15
TBC1D17 TBC1D19 TBC1D2 TBC1D20 TBC1D22A TBC1D22B TBC1D23 TBC1D24 TBC1D26 TBC1D28 TBC1D2B TBC1D32 TBC1D3H TBC1D5 TBC1D7 TBC1D8 TBC1D8B TBC1D9 TBC1D9B TBCB TBCC TBCD TBCE TBCK TBK1
TBL1X TBL2 TBL3 TBP TBR1 TBX1 TBX10 TBX2 TBX21 TBX3 TBX6 TCAIM TCEA1 TCEA2 TCEANC2 TCERG1 TCF12 TCF25 TCF3 TCF4 TCF7 TCF7L2 TCFL5 TCHP TCIM
TCIRG1 TCN2 TCOF1 TCP1 TCP11 TCP11L1 TCTA TCTN1 TDG TDP1 TDP2 TDRD12 TDRD7 TEAD1 TEAD2 TEAD3 TEAD4 TECPR1 TECPR2 TECR TEDC1 TEFM TELO2 TEN1 TENT4A
TENT5A TENT5B TEP1 TEPSIN TERB1 TERF2IP TERT TESC TESK1 TESK2 TET1 TET3 TEX10 TEX14 TEX22 TEX261 TEX264 TEX35 TEX38 TEX53 TEX56P TFAP2A TFAP4 TFB1M TFB2M
TFCP2L1 TFDP2 TFE3 TFEB TFF1 TFPT TFR2 TFRC TGDS TGFA TGFB1 TGFBI TGFBR1 TGFBR2 TGIF1 TGIF2 TGIF2-RAB5IF TGM7 TGOLN2 TGS1 TH THADA THAP1 THAP11 THAP12
THAP4 THAP5 THAP7 THAP9 THBD THBS1 THBS2 THBS3 THBS4 THEM4 THEM6 THEMIS2 THG1L THNSL1 THOC1 THOC2 THOC5 THOC6 THOP1 THRAP3 THRB THSD8 THTPA THUMPD1 THUMPD2
THUMPD3 THYN1 TIA1 TIAL1 TIAM2 TICRR TIE1 TIGAR TIGD1 TIGD3 TIGD4 TIGD5 TIGD7 TIMCC TIMELESS TIMM10 TIMM10B TIMM13 TIMM17A TIMM21 TIMM22 TIMM29 TIMM44 TIMM50 TIMM9
TIMMDC1 TIMP3 TINAGL1 TINF2 TIPARP TIPE1 TIPIN TIRAP TJAP1 TJP1 TJP2 TJP3 TK1 TK2 TKFC TKT TLCD1 TLCD2 TLCD3A TLCD3B TLDC2 TLE1 TLE2 TLE3 TLE5
TLE6 TLK2 TLN1 TLNRD1 TM2D1 TM2D3 TM4SF1 TM4SF5 TM7SF2 TM7SF3 TM9SF1 TM9SF4 TMA16 TMA7 TMBIM1 TMBIM4 TMBIM6 TMC6 TMC7 TMC8 TMCC1 TMCO6 TMED1 TMED2 TMED4
TMED5 TMED9 TMEM101 TMEM102 TMEM106A TMEM106B TMEM106C TMEM109 TMEM116 TMEM120A TMEM120B TMEM123 TMEM126A TMEM126B TMEM127 TMEM128 TMEM129 TMEM131 TMEM131L TMEM132A TMEM134 TMEM138 TMEM143 TMEM144 TMEM147
TMEM14A TMEM14B TMEM14C TMEM150A TMEM150B TMEM161A TMEM161B TMEM165 TMEM167B TMEM169 TMEM170A TMEM170B TMEM175 TMEM177 TMEM179 TMEM179B TMEM18 TMEM181 TMEM182 TMEM183A TMEM184A TMEM184B TMEM184C TMEM185B TMEM186
TMEM187 TMEM198 TMEM200A TMEM200C TMEM201 TMEM203 TMEM204 TMEM205 TMEM208 TMEM210 TMEM212 TMEM214 TMEM217 TMEM222 TMEM223 TMEM230 TMEM231 TMEM232 TMEM234 TMEM237 TMEM238 TMEM240 TMEM242 TMEM245 TMEM247
TMEM248 TMEM250 TMEM253 TMEM255B TMEM259 TMEM263 TMEM266 TMEM267 TMEM268 TMEM271 TMEM273 TMEM38A TMEM39A TMEM40 TMEM41A TMEM42 TMEM43 TMEM44 TMEM50B TMEM51 TMEM54 TMEM62 TMEM63A TMEM63B TMEM65
TMEM68 TMEM69 TMEM70 TMEM74B TMEM79 TMEM80 TMEM82 TMEM86B TMEM87A TMEM89 TMEM9 TMEM91 TMEM94 TMEM95 TMEM97 TMEM9B TMF1 TMPO TMPPE TMPRSS11F TMPRSS2 TMPRSS6 TMPRSS9 TMSB10 TMSB4X
TMTC2 TMTC4 TMUB2 TMX1 TMX2 TMX3 TMX4 TNFAIP1 TNFAIP2 TNFAIP3 TNFAIP8 TNFRSF10A TNFRSF10B TNFRSF10D TNFRSF12A TNFRSF14 TNFRSF19 TNFRSF1A TNFRSF1B TNFRSF21 TNFRSF4 TNFRSF6B TNFRSF8 TNFSF13 TNFSF9
TNIP1 TNIP2 TNK1 TNK2 TNKS2 TNNC1 TNNC2 TNNI2 TNNI3 TNNI3K TNNT1 TNNT2 TNNT3 TNPO1 TNPO2 TNPO3 TNRC18 TNRC6A TNRC6B TNRC6C TNS1 TNS2 TNS4 TNXB TOB1
TOB2 TOE1 TOGARAM1 TOGARAM2 TOLLIP TOM1 TOM1L2 TOMM20 TOMM20L TOMM22 TOMM34 TOMM40 TOMM5 TOMM6 TOMM7 TOP1 TOP1MT TOP2A TOP2B TOP3A TOP3B TOP6BL TOPORS TOR1A TOR1AIP1
TOR1AIP2 TOR1B TOR2A TOR3A TOR4A TOX4 TP53 TP53AIP1 TP53BP1 TP53BP2 TP53I11 TP53I13 TP53I3 TP53INP1 TP63 TPBG TPCN1 TPCN2 TPD52L2 TPGS1 TPH2 TPI1 TPM1 TPM2 TPM3
TPM4 TPO TPP2 TPR TPRA1 TPRKB TPRN TPST2 TPT1 TPX2 TRA2A TRA2B TRABD TRABD2B TRAF2 TRAF3 TRAF4 TRAF6 TRAF7 TRAFD1 TRAIP TRAK1 TRAM1 TRAM2 TRAP1
TRAPPC10 TRAPPC11 TRAPPC12 TRAPPC13 TRAPPC14 TRAPPC2 TRAPPC2B TRAPPC2L TRAPPC4 TRAPPC5 TRAPPC6A TRAPPC6B TRAPPC8 TRAPPC9 TRAV40 TRDMT1 TREX1 TRIAP1 TRIB1 TRIB3 TRIM14 TRIM15 TRIM16 TRIM21 TRIM24
TRIM25 TRIM26 TRIM27 TRIM28 TRIM3 TRIM33 TRIM35 TRIM37 TRIM39 TRIM4 TRIM41 TRIM44 TRIM46 TRIM47 TRIM5 TRIM50 TRIM52 TRIM56 TRIM59 TRIM6 TRIM65 TRIM66 TRIM7 TRIM71 TRIM8
TRIML2 TRIO TRIOBP TRIP10 TRIP11 TRIP13 TRIP4 TRIP6 TRIR TRIT1 TRMO TRMT1 TRMT10B TRMT10C TRMT11 TRMT112 TRMT13 TRMT1L TRMT2A TRMT44 TRMT5 TRMT6 TRMT61B TRMU TRNAU1AP
TRNP1 TRNT1 TROAP TRPC4AP TRPM1 TRPM2 TRPM4 TRPM5 TRPM7 TRPT1 TRPV1 TRPV2 TRPV3 TRRAP TRUB1 TRUB2 TSACC TSC1 TSC2 TSC22D1 TSC22D2 TSC22D4 TSEN15 TSEN2 TSEN54
TSG101 TSGA10 TSHZ2 TSLIG1 TSLIG2 TSLIG3A TSLIG3B TSLIG3C TSN TSNARE1 TSNAX TSNAX-DISC1 TSNAXIP1 TSPAN10 TSPAN14 TSPAN31 TSPAN32 TSPAN33 TSPAN4 TSPEAR TSPOAP1 TSPYL1 TSPYL2 TSR1 TSR3
TSSC4 TSSK3 TSSK4 TSSK6 TSTD1 TSTD2 TTC1 TTC13 TTC14 TTC17 TTC19 TTC21A TTC21B TTC23 TTC27 TTC31 TTC32 TTC33 TTC34 TTC38 TTC39A TTC4 TTC6 TTC7A TTC7B
TTC9C TTF1 TTI1 TTI2 TTL TTLL1 TTLL10 TTLL11 TTLL12 TTLL3 TTLL4 TTN TTPAL TTYH2 TTYH3 TUBA1B TUBA1C TUBA3D TUBA4A TUBB TUBB2A TUBB2B TUBB3 TUBB4B TUBB6
TUBD1 TUBE1 TUBG1 TUBG2 TUBGCP2 TUBGCP3 TUBGCP5 TUBGCP6 TUFM TUFT1 TULP2 TULP3 TULP4 TUSC2 TUT1 TUT7 TWF1 TWF2 TWIST2 TWSG1 TXLNA TXLNG TXN TXN2 TXNDC11
TXNDC12 TXNDC16 TXNDC17 TXNDC5 TXNDC9 TXNIP TXNL4A TXNRD1 TXNRD2 TYK2 TYMP TYMS TYRO3 TYSND1 TYW1B TYW3 TYW5 TZMP1 U2AF1L4 U2AF2 U2SURP UAP1 UBA1 UBA2 UBA3
UBA52 UBAC1 UBAC2 UBALD1 UBALD2 UBAP1 UBAP2 UBAP2L UBB UBC UBE2B UBE2D1 UBE2D3 UBE2D4 UBE2F UBE2F-SCLY UBE2G1 UBE2H UBE2I UBE2J1 UBE2J2 UBE2L3 UBE2M UBE2N UBE2O
UBE2Q1 UBE2R2 UBE2S UBE2T UBE2V2 UBE2W UBE2Z UBE3A UBE3B UBE3D UBE4A UBE4B UBFD1 UBIAD1 UBL5 UBL7 UBLCP1 UBN1 UBN2 UBOX5 UBP1 UBQLN1 UBQLN4 UBR1 UBR2
UBR3 UBR4 UBR5 UBR7 UBTD1 UBTF UBXN1 UBXN11 UBXN2A UBXN6 UBXN7 UCHL3 UCK1 UCK2 UCKL1 UCN2 UCP2 UEVLD UFC1 UFD1 UFSP1 UFSP2 UGCG UGDH UGGT1
UGGT2 UGP2 UGT1A6 UGT2A3 UHRF2 UIMC1 ULBP1 ULBP3 ULK1 ULK3 UMODL1 UMPS UNC119B UNC13A UNC13B UNC13D UNC45A UNC50 UNC5A UNC79 UNC80 UNC93A UNC93B1 UNK UNKL
UPB1 UPF1 UPF2 UPF3B UPK3B UPK3BL1 UPP1 UPP2 UQCC1 UQCC2 UQCC4 UQCC5 UQCC6 UQCR11 UQCRC1 UQCRC2 UQCRH UQCRQ URB1 URB2 URGCP UROS USB1 USE1 USF1
USF2 USH1G USHBP1 USP1 USP11 USP12 USP13 USP14 USP15 USP17L18 USP19 USP2 USP20 USP21 USP22 USP24 USP28 USP3 USP31 USP34 USP36 USP37 USP38 USP39 USP4
USP40 USP42 USP43 USP48 USP49 USP5 USP53 USP54 USP7 USP8 USP9X USPL1 UTP11 UTP14A UTP18 UTP20 UTP25 UTP3 UTP4 UTP6 UTRN UVRAG UVSSA UXS1 UXT
VAC14 VAMP1 VAMP3 VAMP4 VAMP5 VAMP8 VANGL1 VANGL2 VAPA VARS1 VARS2 VASN VASP VAT1 VAV2 VCL VCP VCPIP1 VCPKMT VDAC1 VDAC2 VDAC3 VEGFA VEGFB VEZF1
VEZT VGF VGLL3 VGLL4 VIL1 VIM VIP VIPR2 VIRMA VLDLR VMA12 VMAC VMO1 VMP1 VNN3P VPS11 VPS13A VPS13B VPS13C VPS13D VPS16 VPS25 VPS26B VPS26C VPS28
VPS29 VPS33A VPS35 VPS35L VPS36 VPS37C VPS37D VPS39 VPS45 VPS4A VPS4B VPS50 VPS51 VPS52 VPS54 VPS9D1 VRK1 VRK2 VRK3 VRTN VSIG10 VSNL1 VTA1 VTI1B VTN
VWA1 VWA5B2 VWA7 VWA8 VWC2L VWCE WAPL WARS1 WARS2 WASF2 WASHC3 WASHC4 WASHC5 WASL WBP1 WBP11 WBP4 WDFY1 WDFY3 WDHD1 WDPCP WDR1 WDR11 WDR12 WDR13
WDR18 WDR24 WDR25 WDR27 WDR31 WDR33 WDR35 WDR36 WDR37 WDR4 WDR43 WDR45 WDR45B WDR46 WDR47 WDR48 WDR5 WDR53 WDR54 WDR55 WDR59 WDR5B WDR6 WDR62 WDR70
WDR73 WDR74 WDR75 WDR81 WDR82 WDR86 WDR87 WDR89 WDR90 WDR91 WDR97 WDSUB1 WEE1 WFDC11 WFDC3 WFS1 WHAMM WHR1 WIPI2 WIZ WNK1 WNK2 WNK4 WNT2B WNT3
WNT4 WNT5A WNT7B WNT9B WRAP53 WRAP73 WRNIP1 WSB1 WSB2 WTAP WTIP WWC1 WWC2 WWOX WWP2 XAB2 XBP1 XDH XKR8 XKR9 XPC XPNPEP1 XPNPEP3 XPO1 XPO4
XPO5 XPO6 XPOT XRCC1 XRCC2 XRCC3 XRCC5 XRCC6 XRN1 XRN2 XTBD1 XXYLT1 XYLB XYLT2 YAE1 YAP1 YARS1 YARS2 YBEY YBX1 YBX2 YDJC YEATS2 YES1 YIF1A
YIF1B YIPF1 YIPF2 YIPF3 YIPF4 YIPF5 YIPF7 YJEFN3 YJU2 YJU2B YKT6 YLPM1 YOD1 YPEL1 YPEL5 YRDC YTHDC1 YTHDC2 YTHDF1 YTHDF2 YTHDF3 YWHAB YWHAE YWHAG YWHAH
YWHAQ YWHAZ ZACN ZAP70 ZAR1L ZBED1 ZBED11 ZBED4 ZBED5 ZBTB1 ZBTB10 ZBTB11 ZBTB12 ZBTB14 ZBTB17 ZBTB20 ZBTB24 ZBTB25 ZBTB26 ZBTB3 ZBTB32 ZBTB35 ZBTB37 ZBTB38 ZBTB4
ZBTB40 ZBTB41 ZBTB43 ZBTB44 ZBTB46 ZBTB47 ZBTB48 ZBTB49 ZBTB6 ZBTB7A ZBTB7B ZC2HC1A ZC3H10 ZC3H11A ZC3H11D ZC3H12A ZC3H13 ZC3H14 ZC3H15 ZC3H18 ZC3H3 ZC3H4 ZC3H6 ZC3H7A ZC3H7B
ZC3H8 ZC3HAV1 ZC3HC1 ZC4H2 ZCCHC10 ZCCHC14 ZCCHC17 ZCCHC2 ZCCHC4 ZCCHC7 ZCCHC8 ZCCHC9 ZCRB1 ZCWPW1 ZDHHC1 ZDHHC11 ZDHHC11B ZDHHC14 ZDHHC18 ZDHHC4 ZDHHC5 ZDHHC7 ZDHHC8 ZFAND2A ZFAND4
ZFAND5 ZFAT ZFHX2 ZFHX3 ZFP1 ZFP14 ZFP3 ZFP30 ZFP36 ZFP36L2 ZFP37 ZFP57 ZFP69B ZFP90 ZFP91 ZFP91-CNTF ZFPL1 ZFPM1 ZFPM2 ZFR ZFR2 ZFTRAF1 ZFYVE16 ZFYVE19 ZFYVE21
ZFYVE26 ZFYVE27 ZFYVE28 ZFYVE9 ZG16B ZGLP1 ZGPAT ZHX1-C8orf76 ZHX2 ZHX3 ZIC2 ZKSCAN1 ZKSCAN2 ZKSCAN4 ZKSCAN5 ZKSCAN7 ZKSCAN8 ZMAT1 ZMAT2 ZMAT5 ZMIZ1 ZMIZ2 ZMYM6 ZMYND12 ZMYND8
ZNF10 ZNF100 ZNF101 ZNF106 ZNF112 ZNF114 ZNF117 ZNF121 ZNF133 ZNF142 ZNF143 ZNF146 ZNF148 ZNF16 ZNF160 ZNF165 ZNF169 ZNF174 ZNF175 ZNF177 ZNF180 ZNF181 ZNF184 ZNF189 ZNF19
ZNF2 ZNF205 ZNF207 ZNF212 ZNF213 ZNF214 ZNF217 ZNF221 ZNF224 ZNF226 ZNF227 ZNF230 ZNF235 ZNF248 ZNF25 ZNF250 ZNF251 ZNF253 ZNF254 ZNF256 ZNF260 ZNF263 ZNF264 ZNF266 ZNF268
ZNF274 ZNF276 ZNF277 ZNF280A ZNF280C ZNF282 ZNF283 ZNF284 ZNF285 ZNF286A ZNF296 ZNF3 ZNF30 ZNF300 ZNF304 ZNF316 ZNF317 ZNF318 ZNF319 ZNF32 ZNF321P ZNF322 ZNF324 ZNF324B ZNF326
ZNF329 ZNF331 ZNF334 ZNF335 ZNF337 ZNF33B ZNF34 ZNF346 ZNF350 ZNF354A ZNF354B ZNF37A ZNF384 ZNF385A ZNF391 ZNF394 ZNF397 ZNF398 ZNF404 ZNF407 ZNF408 ZNF41 ZNF410 ZNF414 ZNF416
ZNF417 ZNF419 ZNF423 ZNF425 ZNF426 ZNF428 ZNF430 ZNF431 ZNF436 ZNF438 ZNF439 ZNF440 ZNF442 ZNF444 ZNF451 ZNF460 ZNF461 ZNF462 ZNF473 ZNF483 ZNF484 ZNF487 ZNF488 ZNF490 ZNF491
ZNF496 ZNF497 ZNF500 ZNF501 ZNF502 ZNF503 ZNF511 ZNF511-PRAP1 ZNF512 ZNF513 ZNF514 ZNF516 ZNF517 ZNF518A ZNF526 ZNF527 ZNF528 ZNF530 ZNF532 ZNF543 ZNF544 ZNF548 ZNF549 ZNF550 ZNF551
ZNF552 ZNF554 ZNF555 ZNF556 ZNF558 ZNF559 ZNF561 ZNF562 ZNF564 ZNF566 ZNF567 ZNF569 ZNF57 ZNF570 ZNF574 ZNF575 ZNF576 ZNF577 ZNF579 ZNF580 ZNF581 ZNF585A ZNF585B ZNF587B ZNF589
ZNF593 ZNF598 ZNF599 ZNF605 ZNF609 ZNF613 ZNF615 ZNF618 ZNF619 ZNF620 ZNF621 ZNF622 ZNF623 ZNF625 ZNF625-ZNF20 ZNF627 ZNF628 ZNF629 ZNF638 ZNF639 ZNF644 ZNF646 ZNF649 ZNF653 ZNF662
ZNF664 ZNF668 ZNF669 ZNF672 ZNF674 ZNF675 ZNF681 ZNF687 ZNF688 ZNF689 ZNF69 ZNF691 ZNF692 ZNF7 ZNF70 ZNF700 ZNF703 ZNF706 ZNF707 ZNF709 ZNF710 ZNF717 ZNF721 ZNF736 ZNF74
ZNF740 ZNF747 ZNF75A ZNF76 ZNF761 ZNF764 ZNF766 ZNF768 ZNF77 ZNF770 ZNF773 ZNF775 ZNF778 ZNF780A ZNF780B ZNF781 ZNF782 ZNF783 ZNF784 ZNF785 ZNF786 ZNF787 ZNF789 ZNF79 ZNF791
ZNF793 ZNF8 ZNF805 ZNF814 ZNF816 ZNF821 ZNF827 ZNF83 ZNF830 ZNF839 ZNF84 ZNF843 ZNF844 ZNF850 ZNF862 ZNF865 ZNF875 ZNF878 ZNF879 ZNF891 ZNF91 ZNF92 ZNFX1 ZNG1C ZNG1E
ZNHIT2 ZNHIT3 ZNHIT6 ZNRD2 ZNRF1 ZNRF2 ZNRF3 ZP3 ZRANB2 ZRANB3 ZSCAN10 ZSCAN12 ZSCAN16 ZSCAN18 ZSCAN2 ZSCAN21 ZSCAN25 ZSCAN29 ZSCAN30 ZSCAN31 ZSCAN32 ZSWIM1 ZSWIM3 ZSWIM6 ZSWIM7
ZSWIM9 ZWILCH ZYX ZZEF1 ZZZ3
